# ILK

Organism: Homo sapiens
Source: Harmonizome dataset PhosphoSitePlus Substrates of Kinases
Set type: kinase
Association: substrate-kinase associations from low-throughput or high-throughput phosphoproteomics data
Measurement: association by data aggregation

integrin-linked kinase. This gene encodes a protein with a kinase-like domain and four ankyrin-like repeats. The encoded protein associates at the cell membrane with the cytoplasmic domain of beta integrins, where it regulates integrin-mediated signal transduction. Activity of this protein is important in the epithelial to mesenchymal transition, and over-expression of this gene is implicated in tumor growth and metastasis. Alternative splicing results in multiple transcript variants. [provided by RefSeq, Jun 2013] (NCBI Entrez Gene Database, 3611)

Genes (6):
AKT1, MYL12B, NACA, PPP1R14A, PPP1R14B, PPP1R14C

Link: http://www.ncbi.nlm.nih.gov/gene/3611
